Disease: mismatch repair cancer syndrome
Species: Rattus norvegicus
Database: Alliance of Genome Resources disease annotations
Description: A syndrome characterized by predisposition for development of a broad spectrum of malignancies during childhood, including mainly brain, hematological and gastrointestinal cancers that has material basis in homozygous or compound heterozygous mutation in the mismatch repair genes MLH1, MSH2, MSH6, or PMS2 on chromosomes 3p22.2, 2p21-p16, 2p16.3, and 7p22.1, respectively.
Identifier: DOID:0112182
Synonyms: childhood cancer syndrome; CMMRDS; CMMR-D syndrome; CNS tumors with Familial polyposis of the colon; CONSTITUTIONAL MISMATCH REPAIR DEFICIENCY SYNDROME; mismatch repair cancer syndromes
Parent terms: is a autosomal recessive disease; is a Hereditary Neoplastic Syndromes; is a Brain Neoplasms; is a Colorectal Neoplasms
Evidence codes: IEA electronic annotation

Associated genes (15):
- Tfdp1 (transcription factor Dp-1): implicated via orthology, IEA based on TFDP1 (Hsa)
- Slc22a28 (solute carrier family 22, member 28): implicated via orthology, IEA based on SLC22A9 (Hsa)
- Slc22a25 (solute carrier family 22, member 25): implicated via orthology, IEA based on SLC22A9 (Hsa)
- Slc22a19 (solute carrier family 22, member 19): implicated via orthology, IEA based on SLC22A9 (Hsa)
- Tgfbr2 (transforming growth factor, beta receptor 2): implicated via orthology, IEA based on TGFBR2 (Hsa)
- Pms2 (PMS1 homolog 2, mismatch repair system component): implicated via orthology, IEA based on PMS2 (Hsa)
- Tp53 (tumor protein p53): implicated via orthology, IEA based on TP53 (Hsa)
- Mlh1 (mutL homolog 1): implicated via orthology, IEA based on MLH1 (Hsa)
- Msh2 (mutS homolog 2): implicated via orthology, IEA based on MSH2 (Hsa)
- Msh6 (mutS homolog 6): implicated via orthology, IEA based on MSH6 (Hsa), MSH6 (Sce)
- Rnaset2 (ribonuclease T2): implicated via orthology, IEA based on RNASET2 (Hsa)
- Rnaset2-ps1 (ribonuclease T2, pseudogene 1): implicated via orthology, IEA based on RNASET2 (Hsa)
- Taf1b (TATA-box binding protein associated factor, RNA polymerase I subunit B): implicated via orthology, IEA based on TAF1B (Hsa)
- Pole (DNA polymerase epsilon, catalytic subunit): implicated via orthology, IEA based on POLE (Hsa)
- Aste1 (asteroid structure-specific endonuclease 1): implicated via orthology, IEA based on ASTE1 (Hsa)
